Trafficking: endocytosis: other
Caenorhabditis elegans, WormCat

Genes (14):
alx-1 ctg-1 cup-16 drp-1 dyn-1 ehbp-1 F54G2.1 ncap-1 num-1 rfip-1 rme-1 rme-4 rme-8 vps-45
